# mitochondrion transport along microtubule (GO:0047497)

Organism: Mus musculus
Source: miEAA, GO Annotations indirect mature

microRNAs (31):
mmu-miR-105 mmu-miR-124-3p mmu-miR-132-3p mmu-miR-136-5p mmu-miR-146a-5p mmu-miR-149-5p mmu-miR-150-5p mmu-miR-1971 mmu-miR-1981-5p mmu-miR-223-3p mmu-miR-291a-3p mmu-miR-294-3p mmu-miR-295-3p mmu-miR-297a-5p mmu-miR-301b-3p mmu-miR-302a-3p mmu-miR-302b-3p mmu-miR-302d-3p mmu-miR-3082-5p mmu-miR-30e-5p mmu-miR-3110-5p mmu-miR-324-3p mmu-miR-425-5p mmu-miR-466m-3p mmu-miR-466o-3p
mmu-miR-5125 mmu-miR-5127 mmu-miR-706 mmu-miR-758-3p mmu-miR-7b-5p mmu-miR-9-5p
